regulation of ribosomal subunit export from nucleus
Arabidopsis thaliana, Gene Ontology annotations

Any process that modulates the frequency, rate or extent of ribosomal subunit export from nucleus.

Identifier: GO:2000200
Synonyms: regulation of ribosomal subunit export from cell nucleus; regulation of ribosomal subunit export out of nucleus; regulation of ribosomal subunit transport from nucleus to cytoplasm; regulation of ribosomal subunit-nucleus export
Parent terms: is a regulation of nucleocytoplasmic transport; is a regulation of ribonucleoprotein complex localization
Regulates: regulates ribosomal subunit export from nucleus
Aspect: biological process
Evidence codes: IGI genetic interaction

Genes annotated directly (1):
- AT4G02220 (zinc finger (MYND type) family protein / programmed cell death 2 C-terminal domain-containing protein): involved in, IGI with PRMT3 PMID:39375381
